ESPNL (Homo sapiens): relations recorded in curated interaction databases

ESPNL interacts with LDLRAP1 (IntAct/BioGRID) [PMID 32296183]; PFDN5 (IntAct/BioGRID) [PMID 32296183]; SERTAD2 (IntAct/BioGRID) [PMID 32296183].